Organism: Homo sapiens
Source: ChEA3 tissue library, adipose
Content: genes co-expressed with the factor in samples of this tissue

Co-expressed genes (300):
USF1P1 DDX3P2 RP11-415D17.1 RPL23AP40 SPHAR COQ10BP2 MTCO1P29 ZNF726 RP11-58O3.1 RP11-852E15.1 RP11-22B10.3 CTD-2593A12.3 MTND1P34 RP4-744I24.4 RBISP2 TAS2R39 RP11-307I2.1 RP11-59D5__B.3 TRAPPC2P2 RP11-329J18.4 GOT2P1 ZBTB8OSP1 CTD-3193K9.1 RP11-553D4.2 BTBD10P2
SSXP10 RP4-669B10.6 RP11-91K8.2 RP11-677M14.6 MTCYBP2 RP11-449H3.2 RP11-754I20.3 RP11-129B9.2 CTD-2553L13.7 RP11-670E13.3 RP11-360D2.1 RP11-480D4.4 CEACAMP2 EXOC7P1 RP11-539G18.1 TMEM210 RP3-525L6.2 OR52I1 AC016831.3 RPL17P19 MTND5P5 ARL5AP2 CH507-152C13.4 AL590762.11 TRIM60P19
RP11-72B4.2 CTD-3145H4.1 HIGD1AP8 RP11-386M24.1 IGHVII-28-2 RP11-311B14.1 AC079781.8 PTP4A1P3 FAM217A MTND4P16 OR1K1 RP11-718B12.5 RP11-541E12.1 CTC-498M16.3 AC073150.6 PTP4A1P1 RP11-210H10__A.1 USP9YP14 RP11-27M5.1 PIRT HIGD1AP16 RPL32P26 RP1-308E4.1 RP4-800M22.4 RP11-697H10.1
AC083822.2 RP11-474L11.5 RP4-717I23.2 LDHAL6A MTCO2P27 CYP3A7-CYP3A51P RP11-651P23.2 AC006461.2 RP11-1109M24.7 FDPSP2 RPL31P52 RP11-708L7.7 RP11-449L13.2 HLA-T AP000866.1 RPL29P12 RP11-627K11.3 RP11-568K15.2 RP13-13A3.1 RP11-289A15.1 TRAJ31 ITM2BP1 AC093826.1 ARR3 YY1P1
RP11-635N19.2 RP11-256K9.1 OR2A15P REC114 OR52H1 RP11-232D9.2 CTD-2193P3.1 RBMXL3 RP11-428G5.7 NDUFA8P1 HMGN1P8 LGALS14 RP11-139F4.2 RPSAP63 MEIS2 CTB-152G17.5 ATP13A5 TRPS1 OR2A5 CTD-2037K23.1 GS1-124K5.9 AL049758.2 RP11-445J14.1 GLRA1 CYP4A44P
SLC25A6P3 ENPP7P8 RP11-457M11.6 RP11-74D7.1 CTD-2301A4.3 CNGB3 RP11-227G15.6 CTD-2560C21.1 AMZ2P2 STH CEACAMP1 NUDT13 AC087762.1 RP11-454P7.1 PRSS37 BNIP3P42 ENPP6 AC090286.2 OR2A14 HMGN2P30 RP11-462B18.1 AGRP POU5F1B RP3-408N23.4 KRT26
PPIAP30 RP11-108K3.5 SUB1P4 EMBP1 CGA OR5C1 RP11-64D22.1 RP5-1115A15.2 PDCL3P6 RNGTTP1 BMP2KL RP11-46A10.8 RP4-603I14.3 RBM22P3 AGGF1P8 CTC-412M14.5 RP11-428I12.1 RP11-434H6.2 RPL12P44 GJD4 RP3-472M2.2 EEF1A1P32 PRAMENP YWHAQP6 BNIP3P4
CTC-209L16.1 RP11-602M11.4 BRCC3P1 KPNA7 RFTN1P1 RPL7P49 RPSAP40 OR7M1P CH17-248H7.3 DEFB108B INTS2 RP1-20N2.7 RP11-41L14.1 RNF212B GJB7 CCDC38 RPL7P15 AC007000.10 RGS17P1 RP11-152F13.10 RP1-223H12.5 RP11-358D17.1 RP11-214K3.5 MLLT10P1 CCDC172
RP11-82O19.2 RP11-102M11.1 RP11-173M1.5 PRB1 RP11-632K20.7 OR7E128P RP11-255H23.5 AC005154.8 RPL9P3 RP11-15J10.9 ENAM CYP2R1 ATP5PBP1 RP11-271C24.3 ARGFXP2 RP11-451F14.1 RP11-117N2.2 PHB1P19 SPDYE7P APELA AL513412.1 RP11-460N20.3 MAGEB10 AC000041.8 NOX5
AC016894.1 NPY6RP AC019181.3 NAP1L4P1 RP11-548K12.2 AC013439.4 CTD-2272D18.2 RP11-192M23.1 RP11-337A23.5 MTND4P32 MIA2 UBR3 RP11-305E17.4 CLEC19A AC004945.1 RPL7P26 CDSN ZNF124 RP11-94P14.1 CRIPTOP6 AC013429.5 RP11-453E17.4 EFCAB10 USP45 OR2A3P
XPO4 TYW5 RPS19P3 STX8P1 RBM17P1 AVL9 URGCP-MRPS24 ACSBG2 RP11-417B4.3 RP11-1017G21.3 RP3-522P13.2 RPL12P20 GS1-531I17.2 MRPL42P6 TAF9BP1 HTR3B GARS1P1 CTD-2540L5.9 RP11-321E8.8 RP11-568G11.5 G6PC1 HEATR5B SMYD4 RP11-777F6.3 AC009238.6
MPHOSPH9 ARL17A RAD51B RP11-2J18.1 RP11-667M19.9 LIN54 YBX1P3 RP11-629F19.1 C2CD4D AC007677.2 TMED8 RP11-589M4.4 NWD1 FRG2C TTC12 RPS26P28 CYP4Z1 TRMT2B HSPE1P8 SPDYE10 RP11-310N16.1 ROPN1 AC140725.7 CYCSP40 TM4SF20

Transcription factor: VSX1 (visual system homeobox 1)
